# bilateral parasagittal parieto-occipital polymicrogyria

Organism: Homo sapiens
Source: Alliance of Genome Resources disease annotations
Evidence codes: IAGP association of genotype and phenotype; IEA electronic annotation

A polymicrogyria that is characterized by bilateral malformation of cortical development, centered around the parasagittal and mesial aspects of the parietooccipital cortex and that has material basis in homozygous mutation in the FIG4 gene on chromosome 6q21.

Associated genes (1):
- FIG4 (FIG4 phosphoinositide 5-phosphatase): implicated, IAGP | implicated via orthology, IEA based on FIG4 (Sce)

Identifier: DOID:0080923
Synonyms: BTOP; Polymicrogyria, Bilateral Occipital; POLYMICROGYRIA, BILATERAL TEMPOROOCCIPITAL
Parent terms: is a autosomal recessive disease; is a polymicrogyria
